Factor: ILF3 (interleukin enhancer binding factor 3)
Species: Homo sapiens
Database: ChIP-Atlas target genes
Method: ChIP-seq peaks within 1 kb of the transcription start site, averaged over public experiments; at most 1,000 genes are listed

Genes ranked by mean peak score (1000):
WDR74, DNAJB4, SIRT4, DDAH2, LZTR1, PRAME, C12orf57, DTWD2, POLR2J3, PPIL2, NDUFS7, SCAF8, POMK, HEXIM1, TRRAP, NUP214, POLDIP3, RAD23A, PPP6R3, SYCE2, NBPF1, TTI2, SCRIB, MCOLN1, DVL2,
BAX, DGCR2, ZC3H10, TOP3B, TAF7, PLD3, C19orf47, FOXD2, LRRC37A3, CUL7, CLPB, MAPK1, DGCR6L, SLC35E2A, MSH4, GNB2, MARCHF2, DTX2, ADARB1, UBE2L3, R3HCC1, WASHC2C, UBN2, SCAMP3, SLC35E2B,
POLG, PMPCB, GP1BB, MED15, B3GALT4, MRPL40, HIRA, WDR1, MISO1, PKN3, SPATC1L, TRMT2A, RTL10, RANBP1, GNB1L, BICD2, MKLN1, BAG6, VILL, MRPL42, COX19, TRUB2, COQ4, LEO1, RAB11A,
NXF1, KLHL12, GCFC2, ATP6V1G1, ILF3, EIF1, PPA2, ZNF786, NFU1, H4C3, CSKMT, C11orf98, EIF2D, CD320, THAP7, NDUFV2, ZNF74, TCAF2, PRKRIP1, VARS2, TSPOAP1, REXO1, H2BC5, ZNF408, ZFP1,
HNRNPH1, ARHGAP1, SMIM13, RNF7, ZNF425, ZNF398, SNAP29, PI4KA, GAGE2C, GAGE2B, GAGE2A, CRKL, ADPRS, LRCH3, PICALM, SARAF, DGCR8, ZNF582, MTRFR, POFUT4, LUC7L2, INTS7, DTL, RSRP1, SAYSD1,
TP53I3, DYNLT1, FAM86B1, TMEM191B, MYLIP, NBN, CFAP418, FAM133B, ZBTB34, AP5B1, LPCAT4, UBE2V2, KIAA0513, POLD1, ACOT7, YPEL1, PPIL4, CASC3, SDF2L1, ZNF487, MARCHF7, STARD10, AP5S1, TADA1, PSTK,
RBSN, RBBP5, MICU2, GET4, ZNF7, THOC3, CIZ1, RGL2, PRMT2, ANKRD36, UCKL1, WASHC2A, LSM11, SUPV3L1, TAS1R1, NOL9, NOTCH2NLA, COIL, VPS33A, PRDX1, SRSF10, PYGO2, LOC101928120, UFSP2, SLC27A4,
DYNC2I2, STXBP3, PRR14, MRPL39, CCDC59, C16orf95, SNRPA, ACTMAP, POLR3D, PFDN4, SGF29, RABIF, SUCO, GNAZ, MIB2, DRC8, TCAF1, RHEB, MKRN2, MTMR9, ZNF212, PRKRA, PJVK, CEP350, POMZP3,
SMARCD2, RIMBP3C, RIMBP3B, UBE2B, FMC1-LUC7L2, FMC1, DNPH1, CDKL3, HLCS, DOHH, TNPO3, SNAPC5, TMEM267, CALM1, SRSF7, PPM1F, NRAS, DNAJC16, CHMP7, CC2D1B, ABHD16A, ZNF25, NFYC, PARK7, FUS,
AGBL3, SZRD1, KCTD7, TMEM242, TMEM217, TBC1D22B, RBM23, PIGC, P2RX6, NUP188, DOLK, AARS2, NDUFB2, NUDCD3, TRAF6, RAG1, NSUN4, KRABD2, GSTA4, ESYT2, CZIB, TPR, ODR4, NAGK, MRTO4,
EMC1, LRCH4, FBXO24, ATP5MF-PTCD1, ATP5MF, TMEM168, SLC7A6, NECAP2, INKA2, DDX20, CACTIN, UBA1, NTMT1, RIMOC1, ZMYM6, ZBTB4, POLR2A, EXOSC6, BAG2, PAIP1, MTHFS, ANKRD36C, TAF15, RBM22, LRP6,
MKNK1, TMEM191C, SAE1, NUP205, FLOT2, TMEM39B, P4HA1, NRF1, MED23, KRABD5, VPS36, RCCD1, H1-2, FBXO42, ZNF292, STAM2, RAD9A, ASF1B, TRPC4AP, TIPRL, SETD5, ELOA, CTNNB1, PGBD2, LOC389831,
LMBR1, MRPS18B, IRAK2, IER5, POLE4, ZC3H11A, SUGP1, MAU2, LATS1, HIC2, GORASP2, RFX1, DDIT4, KDELR1, ARL6IP1, CNOT10, CCSAP, TCAIM, SRD5A3, HEXIM2, BBS5, FAM53C, CDC25C, PHAX, FAM3C,
VHL, POR, BRAF, SLC33A2, SLC35A2, KIF1B, ZCWPW1, XYLB, MEPCE, DDX59, CDON, UQCRC1, CCNI, IPO13, DUSP1, HAGH, FAHD1, KLC2, SNRNP70, ROBO3, TRAPPC2L, TARDBP, GALNS, DNAJA1, APTX,
RNF225, NDUFS4, LRIG2, HDAC2, EFTUD2, DNAAF19, S100A13, CHTOP, ZFYVE19, DNAJC17, BDP1, SCAMP2, ATP5PO, WDR47, UFD1, DNAJC9, CDC45, AMACR, TIMM13, GLUL, PDAP1, BUD31, VSIR, TAF6L, PSMD8,
NEU1, CSDE1, ASH1L, ZNF621, MRPS5, PLK3, C6orf47, SACK1E, NCDN, MAFA, KIAA0319L, HACE1, GTF2H4, GALNT10, ATXN7L2, WDR45B, SMIM12, RBM33, POP7, ELK4, AHCTF1, SMG5, VEZF1, UFL1, COMMD8,
CDK12, JUP, GTF2H5, C5orf24, BRPF1, ZYX, UGDH, STT3B, POLD2, LSM2, SSBP1, SRSF3, SLC25A16, OTUD3, HEATR5A, FSCN1, SLTM, PPOX, LUC7L, RNF187, RHBDD2, FIS1, DISP3, RNPEP, RBM28,
HDAC4, H4C12, HCFC2, H4C11, GLT8D2, KLHL11, ARL2, SYNRG, RIMBP3, B4GALNT1, WARS2, UBE3B, ZNF555, TAF9, RAD17, RAB3GAP2, MUC1, AK6, ZBTB45, RIF1, MATR3, CLTCL1, TGOLN2, DYNLT2B, SYS1,
PBLD, LRIF1, LENG8, JUNB, HNRNPH3, DNAJB14, DESI2, RAVER1, PAIP2, MAN2A2, GAA, AKTIP, SLC24A1, MGAT1, INTS14, DHPS, RNPS1, BNIP1, TOMM40, RBM34, ZNF322, ZNF165, NRBF2, MTX2, DAZAP2,
ZNG1E, ZNG1C, CALM2, MPPE1, DPP9, ADRM1, WSB1, TMEM35B, PDXDC1, OIP5, NUSAP1, MAT2A, CYREN, ZC3H14, NDST2, MINDY2, MAP3K4, KIF5B, ADPGK, PTS, KATNBL1, CAMTA2, MMADHC, LRRFIP2, ERMP1,
ZNF512, ZNF280A, ZNF24, PPP1R2, PIK3R3, FEM1B, CETN3, RPL22, POLR3B, METTL26, FDX2, TAMM41, PSMD11, HNRNPA0, AFF1, TOM1L2, SUPT3H, SUGCT, PIP4K2B, MPLKIP, IMMT, DRC3, CRBN, XTBD1, CBLL1,
SIRT1, SERPINB9, RAF1, RAB5A, NASP, EFHB, CXCL3, COMMD4, ZNF497, ZFAND5, RABGEF1, MAP3K6, VPS39, TP53BP2, RFXANK, NAA60, BORCS8, OSGEP, C1orf53, APEX1, SLC39A13, OXSR1, JAGN1, DYRK1B, ATAD3A,
SMC2, RNF19B, RITA1, DDX54, ATAD2, RBM8A, PWWP2A, PSMC5, LANCL2, HERC4, FTSJ3, DPY19L4, DCXR, CCNL1, ZNF768, UBE2L6, TRAPPC12, TIGD5, SESN1, HEATR1, EEF1D, CEP57L1, ASCC1, ANKRD26, ANAPC16,
ALDH9A1, ZCCHC17, SNRNP40, IMMP2L, ZNF253, SRCAP, PHF1, MIS18A, LOC730183, SLC25A51, SEC61B, PDHB, PDCD6IP, DNAJC28, ALG2, OR2L13, HMGCS1, CACNB3, TMEM170A, SRSF4, SPOCD1, RNF32, PGBD4, NUP85, HMGN4,
EMC7, CAMTA1, ZNF282, UBE3A, CD2BP2, PKD1, INTS11, EEF2, CPTP, SRRT, EXOG, ATP6V0B, ZNF558, PSMG1, NIP7, IPO9, CYP51A1, COG8, RPS8, RPS6KA5, RPP21, IBA57, HSPA1B, HMGA1, DGLUCY,
BMS1, ARL15, ACYP2, ZNF596, SUMO3, SREK1, PRPF8, PPP1R37, ACIN1, PTPN2, GADD45B, C22orf39, SF3A1, NPC1, MED13, LBH, GUK1, CCDC157, SWSAP1, PAK4, MAPK8IP3, HAT1, FAM120B, AAAS, VPS26B,
TMEM50B, TIMM44, RMC1, NCAPD3, NAE1, KDM4A, TSLIG3C, DMAC2, CENPBD1P, SYCE3, RAB10, GINS3, CYB561D1, PARP1, NUDT17, KMT5B, ANKRD53, CCNT1, YTHDC2, STX6, SEH1L, EID2B, EHD1, ATF3, ACCS,
NACA, MAN2C1, CHCHD5, ATP5MC2, PDIA3, GRHPR, RBM6, H4C4, SZT2, SYCP2L, STX18, SGO1, RCOR3, NUP155, NELFA, MED8, LSM10, HDAC1, SUMF2, SNRPB, SARS2, MRPS12, RWDD3, PPP2R5A, LMTK2,
DMAP1, DLD, CELSR3, ALG1, ZSCAN25, DLX1, DEPDC1, ULBP1, UBXN2B, IMPDH2, FUCA2, DIP2B, CHMP2A, ZW10, SRI, POLR2D, PHACTR4, PEF1, UNC50, TTC4, STX17, MORF4L1, COA5, CCNE1, CCDC110,
C19orf53, BICRA, XPA, TPK1, N4BP2, GTF3C6, ZNF576, SIPA1, RSPH3, NCBP3, MTCL1, IRGQ, DDX46, AIG1, QTRT1, NMNAT1, LZIC, E2F6, C5orf15, ZNF438, PSIP1, OGDH, NVL, NDRG1, MMAA,
MANBAL, HSPA1L, HSPA1A, FASTK, VAMP1, RING1, NUB1, MATCAP2, GLRX2, EIF4G3, CRY2, TRIM68, SH3BGR, PCCB, LCA5L, TFAM, KLF13, GOSR2, ZNF429, TVP23B, TIA1, SPRYD7, DENND6A, UNC13B, SNX11,
MST1, LNPK, DGAT2, SS18, PSMD5, MOB1A, ILF2, COG2, BRWD1, AP3S2, ZER1, VPS26A, USP49, RPL35, RNFT1, MRPL37, CYB5R5, ARPC5L, RPAP2, MUL1, MRPL53, MEMO1, GLMN, EIF4EBP3, CFAP298-TCP10L,
CFAP298, CENPS-CORT, CENPS, THOC6, POLR3E, NADK2, MCM7, HNRNPM, HCFC1R1, CMTR2, AP4M1, ZNF443, ZNF274, WWOX, TBL3, SKP1, ZNF92, UBR4, SCG5, PIN1, LRRC59, JUN, AFF4, ZNF595, TSC1,
MTMR3, MRPS14, METAP1, HDAC5, GPN2, GFI1B, YJU2B, PMF1-BGLAP, PMF1, XPC, VDAC2, PDIA4, LSM3, ZNF655, ZNF391, USP17L5, USP17L30, USP17L29, USP17L28, USP17L27, USP17L26, USP17L25, USP17L24, PTCD1, H3C13,
H2BC18, EDC4, CPSF4, CALCOCO2, BCL2L11, ANKRD36B, ZNF789, NUP133, GTF2H2C_2, GTF2H2, ABCF1, TSC2, SRA1, SHROOM1, PPIG, ORC5, NTHL1, PRRC2A, H2AX, FAM222B, CMTM4, CDKN2C, ANGEL1, RANBP2, PHF3,
PHF19, FYCO1, ENOSF1, DHX9, CYP4V2, C1QTNF5, YBEY, SLX1B, SLX1A, MCM3AP, ITGB1BP1, CPSF3, BOLA2B, BOLA2, ATG101, SLC35F6, SDHD, KAT5, HERC1, HDAC11, GMNN, DNAJC11, CAP1, BBLN, ZNF324,
SEC13, RPL5, REPS1, INTS8, API5, WASHC5, SPMIP8, SAXO1, RRAGA, NSMCE2, CLSPN, ARF3, AHI1, ZRANB2, TNPO1, SRP68, RRN3, H4C15, H4C14, BNIP3L, URB1, TUT4, VMA12, RLF, PPP1R12B,
POLDIP2, POLB, GMPS, ZNF598, UQCRFS1, SLC35B4, SBNO1, RINT1, PSMD14, POLG2, NDUFV3, MOB3A, IZUMO4, EMC2, ZNF799, RSPH14, RNF141, RBKS, MEAK7, BABAM2, ZNF84, ZNF557, TRA2B, SLC33A1, PACS1,
MAGEF1, KAT7, BPGM, SYNCRIP, SBDS, MRPS16, KLHL20, BCLAF1, ADK, SGSM3, SDCBP, RIPK1, PTBP2, PPP5C, NOD1, MARCHF8, GANAB, CDK7, ATP8A1, ZNF140, TATDN3, RGS2, PPIA, NT5DC1, NSL1,
MYL6, MAP1LC3C, CASP2, ZNF446, PPM1B, ZNF248, TJP1, RUFY2, NUDT15, LRWD1, HES4, C18orf32, ALKBH4, ACLY, TMEM41A, PNPT1, NCOA5, MRPS11, MRPL46, USP42, PLA2G15, PIAS3, NMT2, NFE2L2, MEF2A
